# arginine binding (GO:0034618)

Organism: Homo sapiens
Source: miEAA, GO Annotations indirect mature

microRNAs (307):
hsa-miR-764, hsa-let-7b-5p, hsa-miR-7851-3p, hsa-miR-214-5p, hsa-miR-3065-5p, hsa-miR-4523, hsa-miR-6840-5p, hsa-miR-371a-5p, hsa-miR-6878-3p, hsa-miR-520e-3p, hsa-miR-6747-3p, hsa-miR-4775, hsa-miR-125b-5p, hsa-miR-3622a-5p, hsa-miR-4680-5p, hsa-miR-6514-5p, hsa-miR-7855-5p, hsa-miR-6825-5p, hsa-miR-7159-5p, hsa-miR-1233-3p, hsa-miR-1249-5p, hsa-miR-4645-5p, hsa-miR-4534, hsa-miR-1275, hsa-miR-6890-3p,
hsa-miR-6787-3p, hsa-miR-6849-3p, hsa-miR-3664-3p, hsa-miR-520b-3p, hsa-miR-520f-3p, hsa-miR-3907, hsa-miR-17-5p, hsa-miR-3614-5p, hsa-miR-508-5p, hsa-miR-7703, hsa-miR-519d-3p, hsa-miR-2355-5p, hsa-miR-7111-5p, hsa-miR-145-3p, hsa-miR-375-3p, hsa-miR-616-5p, hsa-miR-371b-5p, hsa-miR-7160-3p, hsa-miR-204-3p, hsa-miR-6754-5p, hsa-miR-4430, hsa-miR-186-3p, hsa-miR-4537, hsa-miR-24-3p, hsa-miR-6866-5p,
hsa-miR-551b-5p, hsa-miR-4646-5p, hsa-miR-588, hsa-miR-6512-3p, hsa-miR-4665-5p, hsa-miR-708-5p, hsa-miR-4664-3p, hsa-miR-6792-3p, hsa-miR-3679-3p, hsa-miR-520d-3p, hsa-miR-4471, hsa-miR-6875-3p, hsa-miR-93-5p, hsa-miR-3654, hsa-miR-373-3p, hsa-miR-5699-3p, hsa-let-7i-5p, hsa-miR-4659b-3p, hsa-miR-28-5p, hsa-miR-6760-5p, hsa-miR-30a-3p, hsa-miR-4520-3p, hsa-miR-548s, hsa-miR-378a-5p, hsa-miR-6758-5p,
hsa-miR-4673, hsa-miR-6784-5p, hsa-miR-6764-3p, hsa-miR-106a-3p, hsa-miR-150-5p, hsa-miR-4722-3p, hsa-miR-1224-3p, hsa-miR-3135b, hsa-miR-605-5p, hsa-miR-302d-3p, hsa-miR-4279, hsa-miR-485-5p, hsa-miR-2467-3p, hsa-miR-130a-3p, hsa-miR-130b-3p, hsa-miR-4755-3p, hsa-miR-24-1-5p, hsa-miR-505-3p, hsa-miR-6750-5p, hsa-miR-6732-5p, hsa-miR-6790-3p, hsa-miR-548as-3p, hsa-miR-1264, hsa-miR-6835-3p, hsa-miR-6808-5p,
hsa-miR-4478, hsa-miR-7160-5p, hsa-miR-5010-3p, hsa-miR-2113, hsa-miR-200c-3p, hsa-miR-4474-5p, hsa-miR-877-5p, hsa-miR-940, hsa-miR-490-3p, hsa-miR-6731-5p, hsa-miR-548az-5p, hsa-miR-4454, hsa-miR-488-5p, hsa-miR-6730-5p, hsa-miR-4270, hsa-miR-3934-5p, hsa-miR-1304-3p, hsa-miR-4793-3p, hsa-miR-518c-5p, hsa-miR-4685-5p, hsa-miR-4778-3p, hsa-miR-147a, hsa-miR-8086, hsa-miR-122-5p, hsa-miR-1976,
hsa-miR-4723-5p, hsa-miR-4668-5p, hsa-miR-4258, hsa-miR-6870-5p, hsa-miR-4638-3p, hsa-miR-4269, hsa-miR-504-3p, hsa-miR-6077, hsa-miR-6736-3p, hsa-miR-182-5p, hsa-let-7d-5p, hsa-miR-20b-5p, hsa-miR-421, hsa-miR-556-3p, hsa-miR-376b-3p, hsa-miR-6867-5p, hsa-miR-3613-3p, hsa-miR-5197-5p, hsa-miR-6715b-5p, hsa-miR-6813-3p, hsa-miR-3675-3p, hsa-miR-3194-5p, hsa-miR-372-5p, hsa-miR-191-5p, hsa-miR-574-5p,
hsa-miR-4257, hsa-miR-1226-5p, hsa-miR-548ay-3p, hsa-miR-20a-5p, hsa-miR-335-3p, hsa-miR-106a-5p, hsa-miR-377-5p, hsa-miR-1303, hsa-miR-6884-5p, hsa-miR-4781-3p, hsa-miR-2117, hsa-miR-7113-5p, hsa-miR-4722-5p, hsa-miR-1271-5p, hsa-miR-8082, hsa-let-7f-5p, hsa-miR-5010-5p, hsa-miR-500a-5p, hsa-miR-501-5p, hsa-miR-4295, hsa-miR-4487, hsa-miR-6824-3p, hsa-miR-4661-3p, hsa-miR-1911-5p, hsa-miR-26a-5p,
hsa-miR-6873-5p, hsa-miR-564, hsa-miR-8059, hsa-miR-106b-5p, hsa-miR-302e, hsa-miR-301b-3p, hsa-miR-6720-5p, hsa-miR-520a-3p, hsa-miR-326, hsa-miR-548at-3p, hsa-miR-6828-5p, hsa-miR-183-5p, hsa-miR-4497, hsa-miR-4653-3p, hsa-miR-4772-3p, hsa-miR-6749-3p, hsa-miR-3616-3p, hsa-miR-4447, hsa-miR-6834-5p, hsa-miR-4642, hsa-miR-4768-3p, hsa-miR-1266-5p, hsa-miR-766-3p, hsa-miR-543, hsa-miR-98-5p,
hsa-miR-4659a-3p, hsa-miR-6088, hsa-miR-3911, hsa-miR-302b-3p, hsa-miR-301a-3p, hsa-miR-6893-5p, hsa-miR-548aa, hsa-miR-6856-5p, hsa-let-7c-5p, hsa-miR-519d-5p, hsa-miR-100-3p, hsa-miR-3191-5p, hsa-miR-6500-3p, hsa-miR-376a-3p, hsa-miR-125a-3p, hsa-miR-4443, hsa-miR-4525, hsa-miR-4472, hsa-miR-96-5p, hsa-miR-676-5p, hsa-miR-4458, hsa-miR-4691-5p, hsa-miR-4721, hsa-miR-6804-5p, hsa-miR-6778-3p,
hsa-miR-1827, hsa-miR-665, hsa-miR-8063, hsa-miR-548ap-3p, hsa-miR-433-3p, hsa-miR-3692-3p, hsa-let-7a-5p, hsa-miR-296-3p, hsa-miR-6744-3p, hsa-miR-3187-3p, hsa-miR-4757-5p, hsa-miR-3652, hsa-miR-4710, hsa-miR-580-5p, hsa-miR-373-5p, hsa-miR-155-5p, hsa-miR-5584-5p, hsa-miR-644a, hsa-miR-193b-3p, hsa-miR-129-5p, hsa-miR-8485, hsa-miR-4770, hsa-miR-9500, hsa-miR-4649-3p, hsa-let-7e-5p,
hsa-miR-4708-5p, hsa-miR-6837-5p, hsa-miR-3926, hsa-miR-1972, hsa-miR-34b-3p, hsa-miR-146a-5p, hsa-miR-330-3p, hsa-miR-1247-3p, hsa-miR-8085, hsa-miR-4435, hsa-miR-548q, hsa-miR-4518, hsa-let-7g-5p, hsa-miR-302a-3p, hsa-miR-212-5p, hsa-miR-143-3p, hsa-miR-520c-3p, hsa-miR-3666, hsa-miR-548t-3p, hsa-miR-526b-3p, hsa-miR-138-5p, hsa-miR-5196-5p, hsa-miR-4695-3p, hsa-miR-4747-5p, hsa-miR-6768-5p,
hsa-miR-6515-5p, hsa-miR-6734-5p, hsa-miR-548t-5p, hsa-miR-4500, hsa-miR-1180-3p, hsa-miR-5698, hsa-miR-6727-3p, hsa-miR-6797-5p, hsa-miR-3139, hsa-miR-372-3p, hsa-miR-1236-3p, hsa-miR-4701-5p, hsa-miR-3929, hsa-miR-6822-5p, hsa-miR-625-5p, hsa-miR-431-3p, hsa-miR-5093, hsa-miR-335-5p, hsa-miR-4716-5p, hsa-miR-4421, hsa-miR-454-3p, hsa-miR-4687-5p, hsa-miR-3976, hsa-miR-6821-3p, hsa-miR-4441,
hsa-miR-6086, hsa-miR-302c-3p, hsa-miR-7158-5p, hsa-miR-330-5p, hsa-miR-24-2-5p, hsa-miR-6799-5p, hsa-miR-877-3p
